SCML2 (Scm polycomb group protein like 2) (part 2 of 3)
Homo sapiens, GTRD 20.06

Method: at least one ChIP-seq meta-cluster of the factor in the promoter, -1000 to +100 bp from the transcription start site

Bound genes, continued:
PI4KA, KCNK1, BICDL1, IGF2, THAP7, UAP1L1, RPL23A, SPPL2A, ENSG00000227766, AC010969.1, ENSG00000269590, MECP2, AL353604.1, PEX13, SVIL, CHST8, RPL23, EML6, PJVK, KDM7A-DT, DHRS11, CPT1B, LOC124907890, MDC1, MRPL53,
FSCN3, CLCNKA, HSPA1B, GABRE, OFD1P17, POLR2G, ARPC2, NFIA, ASIC3, EVA1C, CACNA1I, LBX2, ENSG00000249353, ITGB2, MCM3, LRRK1, ABCB6, WDR46, CLCN5, ENSG00000280987, ENSG00000244879, ARHGEF2-AS2, EFNA4, SSPN, AC145207.2,
SLC25A39, CDK20, AL020997.2, ZNF280D, WASHC4, SYTL1, PURA, ENSG00000259546, IKZF1, KIF23, ACYP2, C1orf159, CTU2, CFAP144, PPP1CC, SNTG2-AS1, PSAP, HDDC2, AL138831.1, GTF3C2, OCIAD1, SATB2-AS1, DLX5, CCDC170, CCNQ,
EDARADD, AP1M1, LINC01387, PRRT1, NBPF14, SRSF2, CBX3P2, SEC31B, EIF3F, NECAB3, CSTPP1, SLC1A6, ENSG00000223475, GFRA1, NFE2L1, SYNJ1, TBXT, AL049874.3, CAMLG, MTSS1, PRMT7, KDM2B, AL390866.1, CDK6, MCOLN2,
RGS7, ITGA7, KYAT3, NCOA7, METTL25, LARP6, CDK17, SCARF1, GAPDH, GATM, MCTP2, RPL10P16, PPP1R12C, AL512791.1, NOP16, SUSD5, LRRC41, NUCLEOLIN, FCGRT, UVRAG, GPR35, ABLIM3, SLC35A2, GOLGA6L2, LAMTOR2,
RNF146, AL592211.1, ZCCHC14, RPA1, MRPS2, SLC75A1, FST, EMC4, CYP4F8, TMEM114, AP001469.1, E4F1, IPO9-AS1, RBM34, KCP, AL355001.2, SLFN12L, RAB5A, DPF1, MYCNOS, UBAC2, DHX37, CENPO, FAM20C, IGF2R,
OSBPL1A, RNFT2, OSBPL7, SNORD95, CERK, STX1B, EOLA1-DT, ENSG00000259652, NRCAM, EIF3M, PPP3CB-AS1, PCHILR, LYPD1, TIGD6, ERBIN, UNC13D, PIK3C3, SSR1, CRIP2, TRMU, SCAMP5, ANXA7, AP3D1, RRP1B, WAS,
MFGE8, SLTM, RPS7, PNPLA2, SKI, MYO15B, STAG1, LOC105375992, AC048341.2, ENSG00000271099, RCAN2, CUL7, NOS1AP, SLC36A1, CYP27B1, SLC6A9, SLC29A1, NUP93, MARCHF8, USP6NL, GAS2L1, MARVELD2, NDUFC2, KMT2B, ENSG00000268149,
NUMBL, ATP6V1G2, INS, ERMAP, C14orf93, CILK1, PLXDC1, IRS2, NME4, CSRP1-AS1, SLC13A5, ENSG00000224032, ZNF408, CCND2, USH1G, AL645608.8, AC114271.1, PTPN23, KCNJ6, ELMOD3, SLC38A8, AL020996.1, DMRT3, VPS4B, ENSG00000224318,
PPP1R13B, PPP1R1B, TIMM50, INTS6, MCFD2, DUSP22, TCIRG1, FGF20, RHOXF1P2, CTDP1, MIR4632, KLHL28, UBE2Q2, ENSG00000255517, GCGR, SLC39A6, TBCD, MED13L, HNRNPA0, ZNF792, LCAT, THAP5, LDAH, MAP3K11, MYO5A,
ENSG00000279689, RBM15B, C1GALT1C1, LSM8, PSMD9, RN7SL263P, ENSG00000258611, ENSG00000256100, PGM5P2, ATG3, CHL1, WDR88, SELENOH, CRYZL1, ENSG00000259060, RAB3IL1, PSMD7, SNX30, FANCA, TNFRSF13B, SNX16, AL008635.1, SAFB2, KMT5A, CROCCP3,
SERAC1, KDM5C, DHDDS, COPS8, RNVU1-27, GNAS-AS1, ENSG00000236519, ENSG00000277913, PAICS, MBTD1, AL136295.2, FNBP1L, WDR59, SNORA67, PRRC2A, APOLD1, TTLL7, CREB3L4, POLG, FHOD1, FIZ1, ENSG00000244573, STAT1, COMTD1, ENSG00000253683,
ENSG00000260285, MIR1915, PPIL4, GPR119, ENSG00000236894, ENSG00000261242, ZMYM2, NKPD1, MARVELD1, CH25H, DNAJC11, AARS1, SH2B3, COL20A1, KDM4C, ENSG00000280239, RCN3, TRAM1, HDAC6, PCNA, ZNF367, PKMYT1, CLDN7, ENSG00000275157, TRIM11-AS1,
CCDC51, ENSG00000234233, CAV2, MANF, SLC52A2, LRRC63, AC007540.1, ENSG00000259650, RYR3, TMEM63C, MAD1L1, NDUFB6, METTL23, ZSWIM8, ZNF761, DDX41, RAD9A, ENSG00000264970, PKD2L2, OAT, ENSG00000267142, CDC25C, HMGB3, ENSG00000246250, DCAF6,
ENSG00000231549, AC254629.1, MIR25, TRMT13, MAG, FOXK2, LINC02175, PLBD2, AL499627.2, LOC105370103, GALNT12, UROS, HNRNPA1, ENSG00000272384, AC027601.3, TRMT61A, DNAJC10, ST6GALNAC2, MAGIX, TCF3, TRIP10, CSGALNACT2, ZNF584, PPP2R1A, ARPIN-AP3S2,
COPRS, KIAA1958, RNU4-2, PSTPIP1, SACK1G, NPTN, ENSG00000259080, ENSG00000215023, LINC00908, NOLC1, INTS6L, LAMTOR1, ADGRG6, TCERG1, PRKAR2A-AS1, GNPTG, AMOT, CLIP3, TNFSF9, EPB41L4A, ATXN10, MIPEPP3, KLF7, GGA1, HAUS7,
CSPP1, PRDM14, DRC3, BOLL, POLR1A, KCNA1, LINC02997, MUC6, FTH1P29, UFC1, MIR7974, GLRX3, AC002310.4, SRRT, ENSG00000120709, RNA5SP108, MRPL36, TMEM79, SRSF9, BCL2L11, FAR1, SNRPD3, MGLL, MTHFD2L, ENSG00000196295,
NRGN, LINC00327, TUT7, EMBP1, RAB6D, PRPF40B, AC020910.5, OTUB2, GRHL3, HILPDA-AS1, GRIPAP1, ENSG00000272525, AFF4-DT, RBX1, CCDC88C, ZNF655, ARRDC2, ECHS1, DUS3L, ENSG00000234509, DSP-AS1, ANO3, CALB1, ENSG00000226330, CD52,
AC087393.2, CLTA, SNHG20, AC007637.1, FMNL3, TPT1, MICAL1, PDE9A, RPS18P14, B3GALT5, B3GAT1, DANCR, PGRMC2, AKAP9, DDX39B, MRS2, PRPF39-DT, ENSG00000261431, WDR53, STAU1, THBS3-AS1, ZNF639, BEND6, IGF1R, CCT6A,
SMIM10, SRCAP, ENSG00000228450, SCUBE3, TRIM46, CRACD, NAA20, SEPTIN7-DT, SLC4A1, RTL5, SEPTIN9-DT, MIR589, COL7A1, CELF5, ENSG00000272135, ENSG00000273088, ENSG00000236080, AC026740.1, DGUOK-AS1, PIAS3, AP2A1, WDFY3-AS2, SLC25A21, TTC28, TRIM9,
SART3, IFRD1, CDC42BPB, RABEPK, GDI1, PLPPR5, CS, EMX2, ENSG00000280363, ARL16, FBXL12, GTF2A1, ENSG00000276784, HNF1B, RING1, CELSR3, NPL, DDX18, ENSG00000273472, SNORD30, IRX5, ARHGAP12, ANKRD53, RNF24, LTBP4,
GNPDA1, LAMB3, RAB11B, SLC25A51, PBX3, UBA2, ENSG00000254635, DLG1-AS1, FGFR2, NMRK2, AL513320.1, RNPEPL1, SEC14L1, AGL, AHCTF1, GALNT9, APOBEC3D, BLOC1S1, AL160004.1, HYKK, MIR191, ENSG00000281370, NDUFA11, AF111167.1, C3orf80,
DPP10-AS1, SEMA4B, AHNAK, CBR1, CHRM3, GRM4, MRPS18C, PEX3, RGS6, MSRB2, IMP4, PIK3R2, LRFN5, MXI1, FAM107B, DDX39A, ADCK1, AL592071.1, PLEKHG4, RPL28, CFAP90, ZFTRAF1, ENSG00000281311, NR2C2, TSC22D2,
AK1, S1PR5, PHF19, ZNF384, BAIAP2, ENSG00000260051, ZNF576, PTTG1IP, AC121761.2, ENSG00000141858, ENSG00000212371, FAM204A, DDI2, CCNL1, KCNK6, SRRM2, POMT1, SSH2, EXOSC7, OPN3, ZNF432, DHRS12, CD320, H1-9P, ENSG00000263020,
ZMYM3, MMP11, ZNF559, CD2BP2, AC079385.2, AC004263.1, AC025918.1, MAPK8, RYR2, ATXN7L2, AKAP1, KPNB1-DT, NIM1K, CPTP, POLR3E, CHRNB4, CASP2, PAH, AHRR, ENSG00000259943, MCM3AP-AS1, AC104393.1, AL662797.1, ENSG00000280087, AC011491.3,
POLE, TOR2A, DDB1, FLG-AS1, RPN2, ENSG00000231764, ADAMTS18, MARCHF7, AC105137.2, EXOSC5, C2CD5, OGFOD2, TLE6, PSMA1, NRAS, FAM228B, ARHGAP4, MIR199A1, DEUP1, VPS13A, RTL10, PLA2G4B, AC005618.2, LTBR, SMARCA2,
TFEB, CAD, NPM1, ENSG00000259585, ROBO2, TEX14, TIGAR, PABPC4-AS1, ENSG00000267881, STX11, MSX1, CSMD2, ENAH, PRDX6, KMT5B, ENSG00000254966, SLC25A13, NKX3-1, CUL9, UBXN6, ENSG00000281010, THAP9, TPM3, C12orf42, CPSF3,
RBM10, AC093702.1, MESP1, ADCYAP1R1, INTU, AC010632.1, CARS2, PSMB3P1, LHX3, SLC15A1, SLC39A11, FLVCR1, MIR324, NDOR1, YBEY, PLXDC2, OSBP2, ENSG00000225446, NID2, APOM, ILDR2, WWTR1, ERI2, HUWE1, LINC01586,
HAPSTR1, FLVCR1-DT, ZC3H15, HOXC13, ATP6V1C1, ZNF581, SLC25A44, PLPPR3, PRKAR2A, CUTA, CDIN1, MYO9B, BAG5, MRPL52, HMCN2, COMMD5, ENSG00000232220, ENTREP2, MRPL46, IPPK, ENSG00000205716, AC009686.2, IMPACT, CLOCK, PLD3,
RN7SKP250, ZGLP1, GORASP2, IKZF3, AC242426.3, CASP9, LINC01970, SPPL2B, KARS1, PPIC, BAG6, MPDU1-AS1, LINC01487, POLR2B, PLK2, DYM, STX10, KHDC1, NEUROD4, FHL1, ENSG00000259066, ENSG00000173867, AARD, PCK2, PPP1R14A,
BICD1, ASS1, POLR2L, RTBDN, POLR3D, AC010223.1, ENSG00000256030, SRSF5, SLC49A4, SLC25A6, MAP4K5, ZNF687-AS1, CCT6B, KDM7A, SLC25A32, RANGRF, PSMB6, R3HCC1, NRSN2, KCNJ3, RUSC2, COMMD9, NCAM1, SPAG16, PDE3B,
ACTR6, ENSG00000225138, EPM2A, AC010618.2, C1orf35, CAPZB, LMF1, TAMM41, SNORD13, MESD, SV2C, CDK12, RIMS1, SMARCD2, ENSG00000264589, RAB3C, MAST1, BLVRA, LPIN2, CSRP1, VWA5B2, ENSG00000239445, EMG1-1, EFNA1, HINT1,
CAPN7, ENSG00000270822, LINC02381, LAMTOR5, SLC25A4, ZNF16, ETV4, ANLN, DKC1, SLC2A4RG, PDCD2L, FBXW2, PRR29-AS1, TMEM235, AC023509.3, PIGH, VMA22, ALKBH4, DENND6A, BRPF3, AC006547.3, AAGAB, ATP5PD, TRNP1, FSCN1,
AL590787.1, MIR6801, SNORA21, DENND5B, OSBPL11, IFFO2, TRIM41, IFITM3, ACSL6-AS1, DPH5-DT, TCN2, VWA2, DPH6-DT, PANK2, TMC8, SNCB, ZNF512, NGDN, LOC101926907, PLS1, MTCP1, ENSG00000227589, ATG9B, WTIP, LETM1P1,
SNORA59A, AC005523.1, ZAR1L, GUK1, PPP1R15B, CEP95, GTF2H1, ANKMY2, AC002401.3, AP001432.1, THOC2, SLC38A1, ITGA5, NOP53, TSGA10, IFITM2, RARG, ANO7, SLC10A7, MIR33A, IDH2, AC093249.2, CDK5R1, COA7, P2RX6,
IFI27L2, SCLY, RNF157-AS1, TLCD3A, NAP1L1, ENSG00000273015, PRELID3A, BEX2, RNA5SP19, ENSG00000223653, USP15, AL137060.3, DCTN1, DENND3, CANX, IRF2BP2, PSMB4, AC148477.4, ARL10, ENSG00000255921, PAFAH1B3, BRD2, LIMS2, DQX1, MLEC,
ATL1, ECE2, PHACTR2, H2AC12, PACS2, GGACT, RPL3L, FDX2, TLCD1, MIGA1, PFKP, RASSF8, GGA2, SLC35E3, THOC6, ENSG00000258881, MYL4, DIS3L-AS1, IL40, SNAP91, SEC31A, COG2, AC012313.7, MIR4669, PWWP3A,
HNRNPH2, FBXO30, OLIG1, ACLY, ENSG00000256861, SND1, AP003419.2, CPNE2, MORN1, HOXC4, TYMS, A1BG-AS1, METAP2, TBX10, CERT1, TPK1, BX284656.1, LOC105372480, MIR4449, GNG4, PRRT2, RPL17-C18orf32, ENSG00000229068, AC087164.1, DSCR8,
FH, AC138207.4, GTF2A1-AS1, ENSG00000188002, QTGAL, LOC101929536, SH3RF1, CHSY1, LIG3, AP001437.1, ITGA6, ACTG1P12, CRLF1, PSMG1, FAM151B-DT, ENSG00000266282, SPIN4, BRD8, ABCF1, TSFM, APEH, ZNF433-AS1, ENSG00000280040, FBXO11, FLT3,
AC100778.2, CECR2, TMED10, TBR1, FHAD1, VAPA, ENSG00000233246, COX6B1, WBP1LP1, GRIN2C, AL138963.4, STK16, ATP6V1C2, SYT16, PORCN-DT, NFIX, ENSA, RPTOR, ZNF23, CAPS2, TNK2, TTYH1, PAQR9-AS1, TCOF1, SPAG6,
CITED1, HIGD2A, RUNX2, HMGB2, SUGCT, ANKRD40, ENSG00000226864, AC008403.3, FEN1, ENSG00000223473, PRDM16-DT, TMED1, LBR, ATXN2, PRR14, SEH1L, ENSG00000267303, APLP1, SLC24A1, ENSG00000179997, ACP7, PABPC1L, SNORA75, SFT2D3, CC2D1A,
ENSG00000236683, KRT19, RSRP1, GOLGA7B-DT, PELI1, SASS6, NAT16, ENSG00000269495, HSPA9, RPL36P12, APP, ARHGAP28, TRMT1, PLD5, PSPH, DYRK3, ENSG00000277460, ZACN, TNPO3, LSM5, FBXL16, FAM229B, NMT2, ENSG00000145979, ZNF559-ZNF177,
SLC37A3, SAMD4B, KPTN, RASEF, ENSG00000235069, GCC2, KAT2B, LAMTOR4, TTC17, NACA, ENSG00000245694, LINC02361, ZNF536, TOR3A, CRELD1, PRRC2C, NKX1-1, QRFPR, TOMM5, EIF3K, JPT1, NOP9, UQCC6, ENSG00000267261, CDK4,
TMEM120A, ADIRF, AC012676.3, PACSIN1, SMCR8, ENSG00000260000, ENSG00000255276, DDX3X, KLF11, PIDD1, BDNF, ZCCHC2, LINC03121, VWA8-AS1, LRRC32, AL645941.3, KCTD11, RNF40, KLHL32, DNLZ, AKT3, RPL11, SGSM2, IL7, WBP2,
NDUFS3, EPC1, HSPE1, ENSG00000223403, ENSG00000257364, CNIH3-AS2, AL512604.3, AL020996.3, ACE, MRGPRG-AS1, TBC1D9, AC022364.1, NKAIN1, DISP3, SEPTIN6, USP32, ENSG00000257489, CYP2S1, PLCB4, ENSG00000258674, UXT-AS1, MAFG, ENSG00000256128, PPP5D1P, DPAGT1,
ARHGEF28, SPRED3, ENSG00000255136, ZNF529, CENPX, CARD8, CLVS2, SRSF4, ENSG00000257878, TRMT61B, YIPF2, RALGPS1, URAHP, RHOF, CRELD2, GTPBP3, ENSG00000228519, CCT4, FAM131B-AS2, PIGV, NDUFAF8, DLG4, MTMR9, SOD2, PIP5KL1,
VASH2, COL6A1, SLCO3A1, ENSG00000254979, ENSG00000229582, ENSG00000272677, MTDH, THOP1, LINC02851, PITPNA, ENSG00000236021, NRG1, DLX6, CFAP57, LINC01285, PTMA, IRAK1, SLC35F4, AC009133.4, CDNF, ENSG00000120341, CYB561, RBBP6, ABHD17A, AC087289.2,
KPNB1, ENSG00000228393, MCF2L2, TOX, TMEM248, SLC39A14, ARMC8, TSR3, KCNQ2, ENSG00000271629, ATXN7L3-AS1, TSPYL6, MIR9-3HG, DNAJB12, IGFBP7-AS1, CCDC18, SNORA81, ROR2, MCM9, FNDC3B, VANGL2, PDK1, AP001178.1, ADK, BNC1,
ANKRD33B, ACOX1, ENSG00000280046, MSH5-SAPCD1, AL162311.3, PALS2, ITGA2B, DCAKD, C1RL, HERC3, B3GALT9, SPAG9, CHPF2, NDUFV3, ZKSCAN2, ENSG00000186184, ENSG00000279861, NUP107, VSTM2A, ATP6V1G1, MIR3188, SLC60A2-DT, MAMLD1, LINC01703, ANKMY1,
PAN2, MIR3659HG, LBHD1, HADH, RPH3AL, RAD23A, GHITM, ENSG00000249249, RPS15A, ALS2CL, SLC2A4, HACL2, ENSG00000266236, NIFK, TOP3B, LOX, TPR, NAA60, NFKBIZ, ASH1L, ENSG00000256206, SEPTIN2, SF3A2, RAB11B-AS1, CHRNA5,
ENSG00000223650, CNTNAP2, DRC1, PLEKHF2, SHISA2, UBL7, HOXA1, TRAPPC3, ZNF302, C2, PPT2, PITPNM1, ENSG00000215572, LRBA, SNORD4B, MDH2, FXYD1, MARCHF3, ATP2A1-AS1, DYNLT3, TNPO2, MKRN2, RNF115, BORCS8, IGFBP4,
FOXJ2, KCTD2, ACTN1-DT, C2orf76, WRNIP1, MIR203B, RPL7A, B3GALT1-AS1, POLR3K, ENSG00000279346, ENSG00000267395, DYRK3-AS1, DYNC2I1, AATF, PPIL2, ENSG00000259621, WASL-DT, AC104123.1, VTRNA1-1, CLTB, GLYR1, PROSER2, ADAM10, RRAGC, TEDC1,
CCNH, PER2, TSPAN10, ENSG00000280331, PACC1, GLA, MRPL38, AC245014.3, NUP88, FBXO34, ENSG00000246095, ZFP36L2, DHX30, NRP2, PAQR9, RNA5SP283, TBC1D19, NTN3, ZFAND5, DALRD3, RRM2, AL645941.1, TNFRSF14, D2HGDH, EIF2B3,
ZNF143-AS1, ENSG00000268173, MIR6812, ZNF706, CENPV, ENSG00000226057, LTBP3, H2AC20, GATA6, ENSG00000228612, PYCR1, MRM1, MRPL37, ENSG00000271232, MIR6126, AL596087.3, PSMC4, AC005614.1, B3GALT4, ENSG00000283151, RPL18, AHCYL1, ENSG00000197536, LINC01336, FNBP4,
DIXDC1, RABL6, KANSL1, COMMD3, BCAT2, ENSG00000279696, METTL21A, DHCR24, BEX1, SPIN1, ZFYVE9, H2BC15, ENSG00000218965, DAXX, ZDHHC22, ARHGAP26, CFL1P1, CD47, FUOM, ANXA6, AC091133.3, TADA3, SLC12A2-DT, GPSM3, LOC124900430,
SLC16A13, TRHDE, G6PC3, MROH7, LPCAT1, ZNF778, ADCY6, NATD1, PPP2CB, ENSG00000248394, ENSG00000259826, ENSG00000230889, CYTH3, SLC25A19, ZNF598, GAS7, DNAJC9, AC053503.5, CD99, KLC4, ENSG00000275613, ENSG00000235237, IGLVI-42, PALS1, CDK5,
UCHL1, UBE4B, JAG1, C21orf91, BMP8A, PLSCR3, TMEM203, MOXD1, MDN1, TMEM70, P4HB, ENSG00000270299, SELENOW, AC012653.2, PKP2, ENSG00000237758, HDAC7, CAPN3, S100PBP, CD24, MAFG-AS1, ENSG00000232504, PCSK6, SKIDA1, C6orf136,
ERLIN1, KCNK13, MSI1, MFN1, MANEA, PPP1R26, RPS19BP1, NELL2, RAB40B, AL160313.1, UTRN, GFM2, GK, CDKN1C, PCSK1N, COX6B2, EOLA1, FURIN, MFF, ATP5F1A, VPS8, COX4I1, CITED2, AC010139.1, VGLL3,
SSR4P1, AC004466.2, FAM174C, ENSG00000241547, RPS27AP5, RDH5, DLX1, COL18A1-AS1, SNED1, KRT5, C10orf95-AS1, TP53I13, SHLD2, CDK5RAP1, MRTO4, NPHS1, ZYG11B, ENSG00000238251, ZNF420, NOTCH1, AC134772.1, DYRK1B, SUPV3L1, NFE2L3, TRIM11,
ARL2-SNX15, RPL37A, NOP10, METTL16, MIR4795, RYR1, WNT16, HTRA1, SSX2IP, ANK3, CEP89, KLF1, EEF2, MSH5, PRKACA, ENSG00000279713, UNC119, ZNF70, EIF3J-DT, CHTOP, PGLS-DT, EMX1, ENSG00000266707, ARL8B, PRPSAP2,
U62317.2, CCDC57, PELI3, NRDC, VDAC2, VDR, H2AC6, MIR6821, CC2D1B, CHAMP1, ENSG00000258384, LARP7, CTSB, ATPAF2, USPL1, CCDC106, ENTPD2, FOXF1, COMMD1, GPR137B, JTB, SLC25A3, TCF25, DDX23, HS6ST2,
MRI1, ARHGAP29-AS1, ENSG00000270024, AFF2, TTLL11, ENSG00000258466, IGFBP5, DNAJA1, MIR4710, RP9, NDUFA6, SCN1B, FLJ38576, TLL2, LRRC59, UBE2Q2P1, RN7SL794P, CHST15, PIP4K2C, PGPEP1L, USP25, MINDY2, YPEL5, DGCR8, APAF1,
HSPA2-AS1, SREBF1, ZNF446, AC017083.2, AL645608.7, CASTOR3P, WDR81, B3GALT5-AS1, FAM78A, SHH, AC005616.1, WRN, ARMH3, ENSG00000236269, ENSG00000279491, RPS6KL1, MAP4K1, RMND1, CYREN, RAI14, SPEF1, MIR202HG, BRCA2, INSIG1, MIGA2,
NPAS2, BUD23, GAK, ENSG00000257649, RPL14, NDUFV2-AS1, ZNF232, TMEM59L, ISYNA1, PLIN5, GPATCH3, MROH8, SUPT5H, TSEN15, FAM187A, AKAP10, NLE1, MIR4656, LOC124900306, DNAJB5, FAM171B, ENO1-AS1, LCNL1, NAB1P1, NHERF2,
PANK4, KLF14, DLGAP4, AC073263.1, PCDH7, AL583722.4, TPD52, TAF1D, MN1, ITGB5, EIF3A, NARS1, RABGEF1, ATAD2B, PRKAR2B, ENSG00000247324, C1orf174, F2RL3, POLDIP3, MAN1B1, TLE5, NYAP1, ENSG00000253553, ENSG00000214867, ENSG00000279010,
THTPA, PRANCR, CEBPB-AS1, ENSG00000254692, MKS1, NBPF3, SHKBP1, SRGAP1, ZNF747, AL354836.1, ILRUN-AS1, TRAF2, CAMKK1, LBH, NAMPT, HNRNPA2B1, ENSG00000260608, ENSG00000235151, FBN1, SRRM5, BRD3, TRUB2, TRUB1, TXN2, ALDH3A2,
ENSG00000229081, NF1, STRADB, FIGLA, SLC25A5-AS1, LINC01956, ZNF76, NPHP4, MCM5, CALML5, ENSG00000280233, SNAPC4, YIF1B, UPRT, SUSD6, AL732314.6, LOC124903398, HTATSF1, NDUFS1, TEX11, DENND10, ENSG00000280554, SLC25A33, MATN1, ZDHHC14,
AC007029.1, CELF2, NHSL3, PSD, KEAP1, ENSG00000278958, HMGA1, GHR, PTBP2, RN7SL521P, DUSP3, FAM222A, CLN6, CCDC107, EIF3B, DCLRE1A, TMEM123, GINS4, ENSG00000213197, TEX10, PCGF6, MIR4689, BASP1, CASP7, NTN4,
HDAC4, AC114956.3, BAIAP2L1, ENSG00000262670, FASTKD3, HK3, SCAMP3, SNORD4A, MRAS, RFK, PRB3, RSF1, ENSG00000181511, LOC100506271, Z82214.1, SLC16A3, THAP3, GGA3, AL663074.1, KCNG3, ANKS1B, GPSM1, LINC02593, ATP11A, GNB2,
PRKCG, DDX49, ENSG00000237517, MIR4695, VPS26A, AC092117.1, CYP1A1, ARHGEF26-AS1, EEIG1, PPP2R3C, MTX2, SS18, ZHX1, NAALADL1, RASSF7, ST13, MRPL51, AVPR1A, WDR74, PPP1R12B, RLF, GBA1, TOR1A, ZNF449, NOC3L,
UAP1, LRPAP1, RDH14, RNF135, CCNP, SEPTIN1, MGME1, EIF4EBP2, AGPAT3, ENSG00000248926, PHLDA3, PCNX3, ADAMTSL2, PIAS4, TSR1, SCARNA16, AP001363.2, PUS10, CRMP1, MXRA8, C10orf88B, NUDT3, ACSF3, ENSG00000267475, CHKB-DT,
PPP2R3B, AC025442.1, RAB2B, ADAMTS16-DT, PJA1, ZNF219, B2M, MIR6068, AIFM3, ENSG00000263809, ARAF, ENSG00000227959, DNM1L, SLC38A3, H2AC17, TEX51, MIR6728, EVL, VCL, TTC3, MAST2, LRWD1, AC015849.2, SERPINB9, UXS1,
ENSG00000225422, WNT1, ENSG00000279716, MECR, EEF1E1, FZD1, ARL4C, PILRB, HS3ST1, MIR1915HG, COMMD2, ENSG00000258691, FOCAD-AS1, ITPKB, GDAP1, BMS1, ENSG00000186301, SATB1, TRAPPC14, AL109811.4, TEX29, ZNFX1, BAZ1A-AS1, GNL3L, H2BC6,
APTX, MCF2, TCP1P2, LOC124900372, AC005785.1, GTF3C4, FGFR1OP2, DNAJC25, TPGS1, CFAP20, SEC16A, ALDH3B1, PIGL, EIF5A, TUBB2A, GADD45G, GALNT13, SLC26A2, NEK8, LINC02613, BAG4, TTC31, ACACB, TMX2, DESI2,
BEGAIN, CABIN1, CXorf49C, MOK, WHR1, EMC6, IGHD3-10, UBE2T, CNBP, MIER3, ENSG00000260526, MIR1244-2, CTRL, SORL1, METAP1D, ZFYVE26, GUSB, RFX1, TMEM184B, WAC, TXNL1, AC012615.1, WDR48, ENSG00000230555, CDK16,
RBM33-DT, TDRD7, CNR1, GPANK1, ATP6V1A, FMC1, NSA2, ENSG00000230910, GTF3C5, MIR1302-3, HECTD4, SETD9, FAM78B, VEGFB, ANKRD39, FNIP1, CHCT1, ENSG00000259162, MAP3K6, ENSG00000281273, HGS, DSG2, USF1, GRID2, STRN,
PHYHD1, SLC43A3, THBS2, EEF1A2, ABHD12, ENSG00000230039, TCEANC, DBF4B, PTPRD-DT, CDK19, DRG1, FUBP1, L3HYPDH, GMPR2, NSFL1C, KCNMA1, ABHD14A, MIR3939, SRSF8, ZNF837, IKBIP, PPM1G, DAB2IP, TM7SF3, TNFRSF21,
TUBB3, ENSG00000271793, ZNF57, ACBD4, ENSG00000263212, ENSG00000228146, ENSG00000258728, ODR4, BX649601.1, SOX12, TMEM217, MRPS30, SNX12, ATP6AP2, ZBTB44-DT, TLX1NB, MIR5100, AC084125.1, ACTR2, ENSG00000228259, DNAJB14, MIR4653, UNKL, ZNF653, AK7,
ATP1A3, TMEM132E, PLA2G7, C14orf132, SLC61A1, MAML3, HIRA, FAM3A, ULK1, PIWIL1, RNASEK, CENPL, RHOA, OSGEP, ARHGAP9, FAM219B, NOL4L, ALDH7A1, ANKRD16, DPH7, WIZ, BCL9L, CDCA7, NRP1, PCSK4,
ENSG00000248668, ATP6V0D1, ENSG00000267321, E2F6, RACK1, TSC22D4, CT75, TNFSF12, FBXO4, CAMK2N1, ENSG00000278915, NPM3, CDC42SE2, VPS11, Z83818.2, DDX56, SLC4A3, TAF10, FIGNL1, HSBP1L1, LSR, BIN1, LIN54, MICAL3, CARD10,
PARP16, NRAV, VEPH1, ANXA4, MDH1, MIS18A, TBC1D8, ALG12, LEFTY1, CSTF2T, DAP3, ACAD11, ZDHHC8, B4GALT3, RNU6-1206P, LINGO1-AS1, JMY, MCMBP, UTF1, SUGP2, ENSG00000279708, CCDC24, AP2B1, FZD8, RPP40,
PLB1, TXNRD1, RUFY3, SSPN-AS1, LRRC1, WDR6, USP27X-DT, LOC100130548, IQCF1, SDF4, IL12B, MRPS12, LOC101928053, MSH6, CDK9, ARHGEF12, ENSG00000238058, KIAA0753, PHC3, FXYD5, RNA5SP21, PREB, PTP4A3, ASRGL1, PRKAG2,
AC005104.1, RGS10, NOX4, MIF, ENSG00000262730, HDGF, STX18, GPR17, DNAAF9, SERP1, KAT6A, PRKAR1A, SYDE2, ENSG00000234695, ENSG00000214999, ADIPOR2, NMU, EIF4G1, CERS6, ARID1B, GRK1, KIAA0319, ENSG00000227615, WSB1, MRPS25,
PALD1, CHAF1A, UNC45A, ZNF414, RN7SKP114, LINC01767, PSMF1, CIB3, CIBAR1, WASH3P, PXDN, MACROH2A1, SHBG, POU5F1, ST7L, ENSG00000258685, NUDT11, ENSG00000237643, GLUD1P3, FARSA-AS1, ZBTB35, SCAF4, SSUH2, ELAVL4, ENSG00000248015,
CRKL, TULP4, ENSG00000280200, NAIF1, RELB, YAE1, FAU, C9orf78, PFKFB4, CYP2D6, KDM6A, ENSG00000269303, TPGS2, DPCD, ENSG00000276116, ALG1, ATF5, ADCY7, TPRN, PODNL1, PDLIM3, CCT5, PGCKA1, SNORD49A, EMID1,
ENSG00000267986, FGF9, AL513211.1, FRS3, ATP1B1, LPGAT1-AS1, ALG2, BEX5, ZNF521, HLCS, C19orf53, GFPT2, LINC01547, ENSG00000231466, RNU4ATAC, TBCB, PWP1, MIR5691, SPMIP1, TRIM28, TIMM10B, AC005342.1, DGCR2, MIR193BHG, QKI,
PHLDB3, FAIM, RPS16P1, CHEK1, BMS1P4, MIR4515, MSL1, ENSG00000230681, RPS8P8, RPS8, SPEN, NAA50, C1orf50, UQCRC1, TBC1D1, GBX2, PPP3CC, TMEM132E-DT, IGHD3-9, PYY2, AMMECR1, NAA40, PALM2AKAP2, AKAP13, UQCC2,
ZNF488, AC012358.3, SMAD5, RRP15, AL645939.4, CHRM1, CARD14, ENSG00000228350, SNORA50C, CTSO, ERP29, GGH, OLIG3, SLC22A7, VLDLR, ENSG00000260213, CALHM6, ENSG00000280129, AL360181.2, PLEKHG6, TMEM9, RSPRY1, ADI1, ENSG00000180389, ENSG00000223725,
TBX20, ENSG00000267335, EIF4A2, PRUNE2, FGFR3P4, MAP3K20, ACHE, DYNC1I2, RFNG, ANKFY1, AFTPH, FOXP1, ENSG00000279619, ERAP1, TAB2, METTL22, AL021707.5, HERPUD2-AS1, ENSG00000258982, MIXL1, ASB2, LOC124904710, LARGE1, NFATC2, PSMD2,
TRIM27, TXNL4A, ZRANB2, SLC34A3, AIDA, ABL1, PTGER3, ENPP5, ENSG00000272916, AC067930.1, ZNF326, PTGFR, SENP8, ENSG00000250222, ME3, ARPC3, TMEM107, PCBP1-AS1, TSC2, WASHC2FP, ENSG00000267737, CHERP, LDLRAD2, ACADVL, C16orf89,
RPL8, LOC124902769, POU3F1, MICALL2, INTS6-AS1, ENSG00000204121, IGF2BP3, PROM2, GFOD1, SMAD7, ZBTB25, UBE2I, CPED1, CD22, KANSL1-AS1, KLC1, MANEAL, ST20, ENSG00000227873, KTN1, GDI2, CCDC187, VAV2, AP001476.1, YDJC,
LIFR-AS1, SRSF7, PRDM15, ARC, AL138760.1, HOTAIRM1, TTC38, AC012368.1, ENSG00000257800, S1PR4, ENSG00000235316, TYMP, IQCC, GSTK1, PEX39, VSIG10, SRPK2, SRP72, GCC2-AS1, EDF1, LOC105376060, LHCGR, DHPS, CUL4B, AVIL,
TOB2, SLC35G1, MAPK1IP1L, CTSZ, CREBBP, RALB, ENSG00000234062, LOC107986277, MTHFD2, OBSCN, FENDRR, SLC26A6, FBXO34-AS1, MIIP, SLC4A2, TMSB10, C1QTNF5, AP001267.1, INF2, MBD5, ENSG00000271714, ECI1-AS1, CNNM3, PLAT, CNN1,
BOP1, RPS21-DT, ANKRD13A, RN7SKP210, TATDN2P1, AC114488.3, AD000671.3, ADNP, MAP3K2, ENSG00000277966, MTERF4, MIR210, APBA3, FOXO1, RHOC, STXBP3, DIPK1C, SLC25A5, ENSG00000254988, ACBD3, SLC38A2-AS1, LOC124902453, TSSK3, LINC01988, LRRC56,
BCL9, LIMK1, LINC01280, CCDC194, DHH-AS1, ANKAR, SBF1P2, SLX9, LASP1, MIP, CIAO1, ESR1, LINC02774, AL121906.2, LOXL3, ARMC3, FABP5, CELF3, ZEB1, ENSG00000253549, LMBR1, ZNHIT3, ZNF767P, ILKAP, BLOC1S5,
COL4A2, PHTF2, KLHL7, FRY, Y_RNA, OGFOD3, SH2D6, ADGRG2, ENSG00000279609, ENSG00000267322, CCDC102B, JAKMIP3, NME1-NME2, XIAP, HIF1A, AP4M1, PDE7B, HEIH, TCF12, ABCG1, PIM3, INPP5K, NMT1, MPI, PAOX,
CDH2, AC016738.1, SNX27, RBM14, MIR124-1HG, SUSD4, TOB1, MT1H, RSAD2, MTHFD1L, NEDD8-MDP1, AP2S1, U2SURP-AS1, DACT1, LINC02766, AHDC1, SNORD14D, ARFRP1, MRFAP1, CDPF1, ADGRB3, ENSG00000207922, LTAP1, ENSG00000198618, STAT5A,
CD276, CROCCP2, RALGAPA2, ENSG00000268361, GLUL, RBMS3, CACUL1, PML, TMEM54, MIR6829, PTBP3, GNS, KLHL12, LMNB1, GOLGA1, FAM131A, CLN8, ENSG00000246982, RBBP8P1, CCN1, PSIP1, FANCB, MBD3, MAP2K5, SMCHD1,
CEP55, ENSG00000258957, FBL, PANO1, LZTS2, DLX4, SETD5, AC069234.2, PYGO2, ENSG00000228175, EFEMP1, CALHM2, TMEM237, CGN, RAD51D, GNAO1, USP24, DTYMK, PREP-AS1, ATP5MJ, NCLN, STEAP2, HOXD1, RAB1A, ARHGAP45,
NDUFV1-DT, CACHD1, PEX5L, JMJD4, MACROD1, ATP2A1, ENSG00000223797, EPC1-AS1, TAGLN2, ENSG00000167459, ENSG00000215154, TLCD4, ENSG00000246100, ZNF511, SLC16A1, MTM1, ENSG00000267317, AC021739.2, ATE1, RAB11FIP3, AC011747.2, RAB41, DCPH1, TMEM120B, TK2,
ZNF800, FBXL20, SGMS1, URI1, CHML, MEX3C, PAXBP1-AS1, LACTB, GJC2, CINP, DGCR5-1, TNPO1, ENSG00000258935, PDZK1, AFF4, SCAMP1-AS1, TNFRSF13C, RNF217, SNORD20, MYO19, NTNG2, AC084117.1, PLEKHH1, INTS13, VSTM2B-DT,
ZBTB11, ENSG00000271581, GATD1-DT, NET1, ISL1, LRIG3-DT, M6PR, ATP2C1, RAET1K, AMN, NSD2, SNX3, TEKTIP1, DUSP13B, MAPT, ZSCAN31, AL133243.3, SFTA3, ZFTA, RGS22, DHRS2, SNORD56, ENSG00000245281, ADD1, AC074032.1,
P2RY11, SLC5A3, TEX261, AL359921.1, AFG3L2, MYCBP, TBC1D30, LINC01359, THAP12P8, PCYT2, SAPCD1, LUZP6, SPSB4, RPLP1, MOB4, AC136469.1, MALT1, ARMCX6, ENSG00000261884, ENSG00000279796, AGBL2, HTR7P1, Z82243.1, MYCBP2, ADAM8,
LRRC37A3, NCOR2, HCG4P8, SLC7A10, AC008555.3, PLPP4, CHID1, HPGD, AP001062.1, RPS19, SKOR2, MCCC2, ENSG00000214646, ALG13, SNAP29, MRPL44, HES4, PANK1, CDC42EP1, DOT1L, CWC15, CCER1, RGMB, PDIA4, ENSG00000283619,
SNORA9, AC025287.2, PDP1, MIR22HG, EPS8L2, AC026691.1, EMC8, AP000254.2, NR1H3, IRS4, MIR6738, RSPH6A, WASHC5, TEDC2, PDE4A, PDZD8, ENSG00000167774, CT66, AKAP5, NASP, ZNF524, TSPOAP1, MGST3, TRIM56, IBA57-DT,
CFAP410, FOXRED1, HPS1, ENSG00000233825, CATSPERE, SNORA21B, ENSG00000226964, ENSG00000233203, NARS2, ADAMTS7, MAPK8IP3, FANCD2OS, RSL24D1, CHMP4A, TH2LCRR, PNLDC1, KCNK5, TTC23L, RPL13, SHFL, AL445645.1, FLII, SPRYD4, MAP1S, NSMAF,
DHX33, SLC6A12, TMTC2, AL133499.1, MEPCE, NCDN, AMPD2, ENSG00000229207, HMBS, CLASRP, ENSG00000267082, SLC60A2, POGK, ITFG2-AS1, MRPS27, TPRG1L, TRIM37, ENSG00000231188, PIK3CB, AP5Z1, NEK2, LINC01837, LATS1, C9orf85, LINC02908,
ENSG00000267129, ENSG00000234699, ATP6V1H, AGK-DT, ILF3, AL672277.1, CACNA1G, ENSG00000282988, MROH1, RNLS, AC124283.1, ENSG00000272933, ENSG00000228801, TFAP2A, ITGB4, DAPK1, SSU72, VPS50, SNORD58A, ENSG00000260101, POLR1F, HSF1, TRIM67, RNU2-15P, AC034102.3,
NRG2, STRBP, TMEM11-DT, LSM2, TTC27, SNORD115-37, RPL24P4, ZNF783, UBL3, PADI1, MCRIP2, LINC01664, NMNAT1, ZNF630, GOT1-DT, GUSBP11, HERC2P2, MAPKAPK5, RBAK, LOC105374328, NR4A2, DNAH7, HYAL2, PNPLA8, ARPP21,
KCNN2, PSMD12, CMC2, DNAJC7, BAMBI, LINC03011, PHF21A, LGALS8, TBX5, MRPL43, DDX1, CIB2, SNORA27, TLK2, SMIM10L2A, MIR6804, PIK3CD, SYNGAP1, AMDHD2, BCAN, TTLL3, ENSG00000255254, AC009133.2, AC090844.2, CHCHD10,
TTC39C, ADAM9, SLC6A8, MYH10, EIF2B4, SF3B5, CLGN, ST20-MTHFS, COPS7B, UBR4, DIP2C, BICC1, SPCS1, SEMA4G, CDT1, MAP3K10, PPFIA4, SCML4, SENP6, AC243585.2, SAAL1, AL731555.1, BRCC3, TMEM230, TOLLIP-DT,
CORO7-PAM16, AP3S2, TSLIG1, MIPEP, SYS1, VPS37B, KCTD10, PDZD7, EME2, C1orf198, RC3H2, TRAM2-AS1, PON2, AL645608.2, EBNA1BP2, ARPIN, PRRT3-AS1, ENSG00000225334, AL122035.2, BMP2K-DT, AKIRIN1, RHOBTB1, PLEKHA6, MAEA, MSC,
SMTN, HDGFL2, BHLHE41, OTUD3, RIC1, ACSF2, CARD11, AC025262.1, DDHD1-DT, HERPUD2, ENSG00000260441, ENSG00000269981, NFIB, SLC38A12, SNX14, RIC3-DT, MARS1, SNCG, ROPN1L, MELTF, HTR7, SHOC2, MOCS3, AGAP3, RIMOC1,
RALY, SYNPO, SUV39H2, NGRN, CENPT, ZBTB18, ENSG00000233328, AC010761.1, ENSG00000236617, TXLNG, NDST3, FAHD1, AL022313.2, PYURF, AL450992.1, FAM174A-DT, STRN4, ANKS3, DENND6B, NR2F1-AS1, MEGF9, ENSG00000256632, MFSD11, C17orf67, MIF4GD,
TMPOP2, MTRES1, PPIF, ENSG00000264148, LOC105372710, APBB2, SGO2, USP49, AKT2, CDC42BPA, CEP131, PIP5K1A, DMPK, YAE1-DT, GPAM, MYL12B, ODAD3, EIF4E, LMTK1, MIR4999, NMNAT3, EFNA4-EFNA3, DNPH1, ZMAT3, BACE2,
MIR338, ENSG00000139323, GLI4, SCARNA13, INAFM2, PSMA7, RNF113A, NDUFAB1, ATP10A, SMG7-AS1, AL118558.3, RBBP8, NTRK3-AS1, LINC02899, SNORA26, DNM1P33, MIR6720, HOXD8, EIPR1, DCUN1D2, ENSG00000280607, SIGMAR1, CSNK1G2, SRRM1, ZFYVE28,
FIP1L1, AC011466.3, AC139149.1, RNU6-180P, GMNN, CEP152, ELOVL1, RGMB-AS1, PDK2, PTBP1, ENSG00000282413, ANKRD9, DHX38, ZBED8L, CENPA, SLC9A6, PCMTD1, SORCS3, HIVEP1, ST3GAL6, HERC5, PEX11B, NAXD, VRK3, NSUN5,
CCDC127, SLC15A4, GARS1, H2BC21, AC027307.3, GALM, GRID1, LOC100289230, GPRC5C, LOC730098, TMEM63A, RIN3, FRG1, ENSG00000234556, HYPK, POLE4, ZNF605, JMJD6, C1orf53, DHX15, DMXL1, CFAP97, MED31, SIGLEC7, NEUROG2-AS1,
HYAL3, NDUFAF5, AC074138.1, SIRT1, CMAS, CHD4, ENSG00000283529, ATG4B, NPY1R, NABP1, PRIMA1, BRD4, ZNF436-AS1, IFI30, MIR3147, ATXN2-AS, AGK, ATP5IF1, ORC6, ENSG00000230658, AAAS, ENSG00000264029, ENSG00000260007, MTCH2, B4GALT7,
RTN1, PFDN4, PRPS2, CUL5, FERMT3, IL23A, MEGF6, FGF22, FBXO17, URB1, NOX5, KIFC1, RPS6KA2, ZNF503-AS2, MC5R, ENSG00000229754, GAS2, RBMS1, ENSG00000262560, B3GNT2, CIMIP5, ZRANB3, LOC124903031, CENPS, ENSG00000280414,
AC134043.2, TOP1MT, GHDC, SON, ENSG00000224086, MORC4, SNX18, FEM1B, TACR1, ASB7, TSHZ3, MAPK12, FGFR3, NOAZFP, ZFAND3, MIR5188, ARHGEF40, AL023803.3, KCTD21-AS1, ELAC2, ALG6, PIGP, NOL6, RIDA, C2CD2L,
FOXN3, DNAAF2, OGT, SMYD4, ZNF337-AS1, TZMP1, LMBRD1, BCL7B, ENSG00000283229, ADAT3, PPP1R7, CPSF4, CTCFL, MPDU1, ENSG00000253320, ZNF484, LAMA3, AP2A2, AP005329.3, COX7B, DNAJC27, ADAM22, GARNL3, ZNF276, COL27A1
